Organism: Candidozyma auris
Source: Gene Ontology annotations
Aspect: biological process
Evidence codes: IEA electronic annotation

Genes annotated directly (1):
- B9J08_003856: acts upstream of or within, IEA

Further genes annotated to more specific terms (27):
- B9J08_003922
- B9J08_003424
- MEC3 (Mec3p)
- B9J08_003937
- B9J08_001348
- B9J08_005249
- B9J08_002792
- B9J08_001890
- B9J08_000412
- ELM1
- B9J08_001138
- B9J08_000100
- MEC1 (protein kinase MEC1)
- B9J08_002829
- B9J08_001868
- B9J08_004578
- B9J08_000141
- B9J08_005144
- B9J08_005418
- B9J08_001824
- B9J08_004954
- B9J08_005450
- B9J08_004596
- B9J08_004369
- B9J08_003281
- B9J08_003453
- B9J08_002322

GO term: regulation of G2/M transition of mitotic cell cycle
Any signaling pathway that modulates the activity of a cell cycle cyclin-dependent protein kinase to modulate the switch from G2 phase to M phase of the mitotic cell cycle.
Identifier: GO:0010389
Synonyms: regulation of mitotic entry
Parent terms: is a regulation of mitotic cell cycle phase transition; is a regulation of cell cycle G2/M phase transition
Regulates: regulates G2/M transition of mitotic cell cycle
Child terms with annotated genes: positive regulation of G2/M transition of mitotic cell cycle (11); negative regulation of G2/M transition of mitotic cell cycle (20)
